microRNA set: MAP kinase tyrosine phosphatase activity (GO:0033550)
Species: Homo sapiens
Database: miEAA, GO Annotations indirect mature

microRNAs (329):
hsa-miR-146a-5p, hsa-miR-3912-5p, hsa-miR-1277-5p, hsa-miR-5011-5p, hsa-miR-381-3p, hsa-miR-20a-5p, hsa-miR-4289, hsa-miR-4530, hsa-miR-202-3p, hsa-miR-6856-5p, hsa-miR-3163, hsa-miR-190a-3p, hsa-miR-145-5p, hsa-miR-3689b-3p, hsa-miR-7107-5p, hsa-miR-372-3p, hsa-miR-1233-5p, hsa-miR-605-5p, hsa-miR-363-3p, hsa-miR-93-5p, hsa-miR-129-5p, hsa-miR-340-5p, hsa-miR-6797-5p, hsa-miR-5002-5p, hsa-miR-4733-3p,
hsa-miR-4516, hsa-miR-6780b-5p, hsa-miR-122-5p, hsa-miR-6734-3p, hsa-miR-26a-5p, hsa-miR-3125, hsa-let-7f-1-3p, hsa-miR-8085, hsa-miR-5197-3p, hsa-miR-4789-5p, hsa-miR-95-3p, hsa-miR-125b-5p, hsa-miR-129-2-3p, hsa-miR-8059, hsa-miR-606, hsa-miR-567, hsa-miR-181b-5p, hsa-miR-5703, hsa-miR-548ah-5p, hsa-miR-6754-5p, hsa-miR-216b-3p, hsa-miR-106a-5p, hsa-miR-200c-3p, hsa-miR-101-3p, hsa-miR-4693-5p,
hsa-miR-4434, hsa-miR-4270, hsa-miR-27b-3p, hsa-miR-575, hsa-miR-320a-3p, hsa-miR-7515, hsa-miR-203a-3p, hsa-miR-4678, hsa-miR-924, hsa-miR-302e, hsa-miR-152-5p, hsa-miR-4725-3p, hsa-miR-142-5p, hsa-let-7f-2-3p, hsa-miR-510-5p, hsa-miR-410-3p, hsa-miR-892a, hsa-miR-4306, hsa-miR-5692c, hsa-miR-625-5p, hsa-miR-4639-5p, hsa-miR-603, hsa-miR-1324, hsa-miR-130b-3p, hsa-miR-4726-5p,
hsa-miR-361-3p, hsa-miR-7854-3p, hsa-let-7a-3p, hsa-miR-4716-3p, hsa-miR-3157-3p, hsa-miR-377-3p, hsa-miR-342-3p, hsa-miR-3179, hsa-miR-8071, hsa-miR-5590-3p, hsa-miR-568, hsa-miR-6780a-5p, hsa-miR-6891-3p, hsa-miR-4742-3p, hsa-miR-302c-3p, hsa-miR-33a-5p, hsa-miR-188-5p, hsa-miR-6894-5p, hsa-let-7f-5p, hsa-miR-218-1-3p, hsa-miR-5698, hsa-miR-4756-5p, hsa-miR-627-3p, hsa-miR-520c-3p, hsa-miR-1273h-5p,
hsa-let-7c-5p, hsa-miR-4666a-3p, hsa-miR-6785-5p, hsa-miR-3609, hsa-miR-5088-5p, hsa-miR-6883-5p, hsa-miR-92b-3p, hsa-miR-30b-3p, hsa-miR-3148, hsa-miR-3529-3p, hsa-miR-4659a-3p, hsa-miR-4780, hsa-miR-4446-5p, hsa-miR-660-3p, hsa-miR-6795-5p, hsa-miR-6072, hsa-miR-7845-5p, hsa-miR-5195-3p, hsa-miR-2114-5p, hsa-miR-6780b-3p, hsa-miR-4768-3p, hsa-miR-6127, hsa-miR-6749-3p, hsa-miR-4659b-3p, hsa-miR-6784-3p,
hsa-let-7a-5p, hsa-miR-4676-5p, hsa-miR-302b-5p, hsa-miR-335-5p, hsa-miR-3680-3p, hsa-miR-6880-5p, hsa-miR-4441, hsa-miR-520b-3p, hsa-miR-92a-3p, hsa-miR-223-5p, hsa-miR-6862-3p, hsa-miR-6779-5p, hsa-miR-6895-5p, hsa-miR-302a-5p, hsa-miR-4318, hsa-miR-6794-5p, hsa-miR-182-3p, hsa-miR-6130, hsa-miR-124-3p, hsa-miR-3158-5p, hsa-miR-6844, hsa-miR-4437, hsa-miR-623, hsa-miR-627-5p, hsa-miR-4723-5p,
hsa-miR-4528, hsa-miR-6799-5p, hsa-miR-3686, hsa-miR-1185-2-3p, hsa-miR-3689c, hsa-miR-369-3p, hsa-miR-4791, hsa-miR-20b-5p, hsa-miR-940, hsa-miR-5196-3p, hsa-miR-3165, hsa-miR-186-5p, hsa-miR-29b-3p, hsa-miR-29a-3p, hsa-miR-4519, hsa-miR-4739, hsa-miR-512-5p, hsa-miR-6758-5p, hsa-miR-4685-3p, hsa-miR-3664-3p, hsa-miR-24-3p, hsa-miR-302d-5p, hsa-miR-374b-5p, hsa-miR-4668-5p, hsa-miR-580-3p,
hsa-miR-450a-5p, hsa-miR-3121-5p, hsa-miR-642b-5p, hsa-miR-4433a-3p, hsa-miR-4475, hsa-miR-6507-3p, hsa-let-7d-5p, hsa-miR-4691-5p, hsa-miR-4290, hsa-miR-5692b, hsa-miR-1321, hsa-miR-3916, hsa-miR-6778-5p, hsa-miR-1178-3p, hsa-miR-526b-3p, hsa-miR-6760-5p, hsa-miR-3677-5p, hsa-miR-6866-3p, hsa-miR-4271, hsa-miR-3667-3p, hsa-miR-874-3p, hsa-miR-3175, hsa-miR-6883-3p, hsa-miR-5584-5p, hsa-miR-597-3p,
hsa-miR-634, hsa-miR-670-3p, hsa-miR-5193, hsa-let-7b-5p, hsa-miR-375-3p, hsa-miR-8485, hsa-miR-6129, hsa-miR-4695-5p, hsa-miR-149-3p, hsa-miR-1249-5p, hsa-miR-6782-3p, hsa-miR-194-3p, hsa-miR-4500, hsa-miR-190a-5p, hsa-miR-7106-5p, hsa-miR-3689a-3p, hsa-miR-6867-5p, hsa-miR-3201, hsa-miR-130b-5p, hsa-miR-513a-5p, hsa-miR-16-1-3p, hsa-miR-7706, hsa-miR-642a-5p, hsa-miR-302d-3p, hsa-miR-4524a-3p,
hsa-miR-190b-5p, hsa-miR-6887-5p, hsa-miR-302b-3p, hsa-miR-4311, hsa-miR-6870-5p, hsa-miR-519d-3p, hsa-miR-6851-5p, hsa-miR-6817-3p, hsa-miR-26b-5p, hsa-let-7b-3p, hsa-miR-6731-5p, hsa-miR-6802-3p, hsa-miR-760, hsa-miR-3194-5p, hsa-miR-4510, hsa-miR-6849-3p, hsa-miR-25-3p, hsa-miR-204-5p, hsa-miR-32-5p, hsa-miR-4485-3p, hsa-miR-4640-5p, hsa-miR-4328, hsa-miR-4738-3p, hsa-miR-374a-5p, hsa-miR-4755-5p,
hsa-miR-6134, hsa-miR-181d-5p, hsa-miR-520e-3p, hsa-miR-4729, hsa-miR-455-3p, hsa-miR-4796-3p, hsa-miR-520a-3p, hsa-miR-181a-5p, hsa-miR-4458, hsa-miR-302a-3p, hsa-miR-6793-3p, hsa-miR-3197, hsa-miR-4662a-5p, hsa-miR-659-3p, hsa-miR-1234-3p, hsa-miR-6873-3p, hsa-miR-4287, hsa-miR-98-3p, hsa-miR-4728-5p, hsa-miR-367-3p, hsa-miR-5088-3p, hsa-miR-7111-5p, hsa-miR-3154, hsa-miR-4776-3p, hsa-let-7g-5p,
hsa-miR-6818-3p, hsa-miR-1910-5p, hsa-miR-4644, hsa-miR-17-5p, hsa-miR-7110-3p, hsa-miR-185-5p, hsa-miR-4531, hsa-miR-6873-5p, hsa-miR-1292-5p, hsa-miR-6859-5p, hsa-miR-3124-3p, hsa-miR-3924, hsa-miR-4705, hsa-miR-1185-1-3p, hsa-miR-6792-3p, hsa-miR-21-5p, hsa-miR-181c-5p, hsa-miR-192-3p, hsa-miR-6818-5p, hsa-miR-298, hsa-miR-4724-3p, hsa-miR-454-5p, hsa-miR-27a-3p, hsa-miR-22-5p, hsa-miR-4471,
hsa-miR-6858-3p, hsa-miR-4264, hsa-miR-6133, hsa-let-7e-5p, hsa-miR-222-5p, hsa-miR-6783-5p, hsa-let-7i-5p, hsa-miR-520d-3p, hsa-miR-6864-5p, hsa-miR-98-5p, hsa-miR-548c-3p, hsa-miR-33b-5p, hsa-miR-373-3p, hsa-miR-6089, hsa-miR-511-3p, hsa-miR-297, hsa-miR-6077, hsa-miR-129-1-3p, hsa-miR-211-5p, hsa-miR-192-5p, hsa-miR-300, hsa-miR-100-3p, hsa-miR-1277-3p, hsa-miR-29c-3p, hsa-miR-4753-3p,
hsa-miR-106b-5p, hsa-miR-3689d, hsa-miR-7151-5p, hsa-miR-922
